Organism: Rattus norvegicus
Source: Rat Genome Database disease ontology annotations
Evidence codes: IDA direct assay; IEP expression pattern; IMP mutant phenotype; ISO sequence orthology

Genes annotated directly (29):
- Grk2 (G protein-coupled receptor kinase 2): treatment, IEP PMID:30024944
- Sirt1 (sirtuin 1): treatment, IEP PMID:17322642
- Myh6 (myosin heavy chain 6): ISO PMID:10199887
- Ager (advanced glycosylation end product-specific receptor): IEP PMID:24599045
- Adipoq (adiponectin, C1Q and collagen domain containing): ISO PMID:23674516
- Pparg (peroxisome proliferator-activated receptor gamma): IEP PMID:15167281
- Foxp3 (forkhead box P3): severity, IEP PMID:28892130 | treatment, IEP PMID:19907173
- Casp9 (caspase 9): treatment, ISO PMID:23833961
- Camp (cathelicidin antimicrobial peptide): disease progression, ISO PMID:23867818
- Ccl2 (C-C motif chemokine ligand 2): disease progression, IEP PMID:11472393
- Il6 (interleukin 6): treatment, IDA PMID:26339812
- Fgl2 (fibrinogen-like 2): severity, IEP PMID:28892130
- Icam1 (intercellular adhesion molecule 1): treatment, IEP PMID:11701617
- Hamp (hepcidin antimicrobial peptide): IEP PMID:19615879
- Casp8 (caspase 8): treatment, ISO PMID:23833961
- Rorc (RAR-related orphan receptor C): severity, IEP PMID:28892130
- Il1rn (interleukin 1 receptor antagonist): treatment, ISO PMID:15795329
- Il13 (interleukin 13): treatment, IMP PMID:15902684
- Cav2 (caveolin 2): IEP PMID:17060028
- Reg3b (regenerating family member 3 beta): IEP PMID:18774541
- Cav1 (caveolin 1): IEP PMID:17060028
- Cd40 (CD40 molecule): treatment, IMP PMID:25297507
- Casp3 (caspase 3): treatment, IEP PMID:28903333; ISO PMID:23833961
- Hmgb1 (high mobility group box 1): IEP PMID:24599045
- Kcna5 (potassium voltage-gated channel subfamily A member 5): IEP PMID:15306225
- Rps6 (ribosomal protein S6): IDA PMID:22014063
- Il10 (interleukin 10): treatment, IEP PMID:19907173
- Hspa5 (heat shock protein family A (Hsp70) member 5): treatment, IEP PMID:21927577
- Cd28 (Cd28 molecule): severity, ISO PMID:8759765 | treatment, IDA PMID:19907173

Disease: Experimental Autoimmune Myocarditis
Experimental autoimmune myocarditis is a model of inflammatory heart disease and subsequent dilated cardiomyopathy (DCM). Inoculation with purified cardiac myosin combined with FREUND'S ADJUVANT triggers the disease in rats and mice.
Identifier: DOID:9002311
Synonyms: EAM
Parent terms: is a autoimmune myocarditis; is a Animal Disease Models
